# PMC8972291-noab212 Suppl Supplementary Table s14.xlsx-Sheet1-P3 48Hr Up Genes

Organism: Homo sapiens
Source: Enrichr library Rummagene signatures
Set type: gene sets mined from supplementary tables of open-access papers
Resource: https://rummagene.com/

Labelled up (1724):
A2M, AARS1, ABAT, ABCC3, ABCD1, ABHD2, ABL1, ABLIM1, ABTB2, ACLY, ACOT7, ACOX1, ACOX3, ACTB, ACTG1, ACTN1, ACTN4, ACTR2, ACVR1, ADAM10, ADAM17, ADAM19, ADAMTS1, ADAMTS10, ADAMTS15,
ADAMTS3, ADAMTS4, ADAMTS7, ADAMTSL1, ADAR, ADARB1, ADAT1, ADGRA1, ADGRE2, ADGRE5, ADGRG6, ADM, ADO, ADTRP, AFAP1, AFF3, AFF4, AGAP3, AGGF1, AGO1, AGO2, AGO3, AGO4, AGPAT3, AHCYL1,
AKAP12, AKAP13, AKAP6, AKIRIN1, AKR1A1, AKR1C1, AKR1C2, AKR1C3, AKR1C4, AKR7A2, AKR7A3, AKR7L, ALDH18A1, ALDH5A1, ALDOA, ALG2, ALK, ALKBH5, ALKBH7, ALPK2, AMIGO2, ANGPTL2, ANGPTL4, ANGPTL8, ANKH,
ANKRD1, ANKRD10, ANKRD44, ANO4, ANP32A, ANP32CP, ANTXR1, ANXA2, ANXA2P2, ANXA5, AP2A1, AP5B1, APEX1, APLF, APOL1, APOL2, APOL3, APOL4, APOOL, APP, ARCN1, AREL1, ARF1, ARF3, ARF4,
ARFGAP3, ARHGAP32, ARHGAP6, ARHGEF12, ARHGEF18, ARHGEF3, ARHGEF37, ARHGEF4, ARHGEF40, ARHGEF6, ARID1B, ARID3B, ARID5A, ARL2BP, ARL4C, ARL5A, ARL6, ARMC9, ARMCX2, ARPC1B, ARPC5, ARPIN, ARPP21, ASAP2, ASF1A,
ASNS, ASPN, ATF6, ATG13, ATMIN, ATOSB, ATOX1, ATP13A2, ATP13A4, ATP13A5, ATP6V1G1, ATP7A, ATP8B2, ATXN1, ATXN1L, ATXN3, ATXN7L3B, B4GALNT3, B4GALT1, B4GALT2, BACH2, BBLN, BBX, BCAR3, BCAT1,
BCL2L11, BCL9L, BCOR, BCR, BEST3, BET1, BEX1, BEX2, BHLHE40, BICRAL, BIRC2, BIRC3, BIRC8, BLMH, BLOC1S2, BMF, BMP1, BMPR1B, BMPR2, BNC2, BNIP3, BNIP3L, BOC, BPGM, BRD3,
BRD3OS, BRD4, BRINP2, BRK1, BRME1, BRWD3, BSDC1, BSG, BTBD19, BTBD2, BTC, BTF3L4, BTG2, C1GALT1C1, C1QTNF3, C3AR1, CA13, CA2, CABIN1, CACNA1G, CALCOCO1, CALD1, CALM1, CALU, CAMK1D,
CAMK1G, CAMK4, CAMKK1, CAMSAP2, CAP2, CAPN12, CAPZB, CARD10, CASP3, CASP6, CASTOR2, CASTOR3P, CBFA2T2, CBFB, CBL, CBLB, CBR1, CBX1, CBX5, CCDC124, CCDC157, CCDC159, CCDC32, CCDC47, CCDC50,
CCDC57, CCDC6, CCDC82, CCL2, CCM2, CCN1, CCN2, CCND1, CCNG2, CCNI, CCP110, CCPG1, CD276, CD59, CD83, CDC34, CDC42BPB, CDC42EP1, CDC42SE1, CDH11, CDH2, CDH23, CDH5, CDK19, CDK5RAP2,
CDK8, CDK9, CDKN3, CDR2L, CDYL, CEMIP2, CENPP, CEP162, CEP170B, CEP19, CERK, CERKL, CERS4, CFAP298, CFAP44, CHD4, CHD5, CHD6, CHD9, CHIC2, CHMP1A, CHMP1B, CHMP4B, CHMP4BP1, CHP1,
CHRNA9, CHST11, CHST2, CHST3, CHST5, CHST6, CHSY1, CHSY3, CHTF8, CHURC1, CIRSR, CIZ1, CLASP1, CLEC18A, CLEC18B, CLEC18C, CLIC4, CLIP2, CLIP3, CMPK1, CMTM3, CMTR2, CNDP2, CNIH2, CNIH3,
CNKSR3, CNOT12, CNOT6, CNOT8, CNP, COL12A1, COL16A1, COL1A1, COL22A1, COL27A1, COL4A1, COL4A2, COL6A1, COL6A2, COL6A3, COL7A1, COL9A3, COLGALT2, COMP, COPA, COPG1, COQ4, COX4I1, CPNE5, CRACD,
CREB3L2, CREBBP, CRKL, CRLS1, CRNKL1, CRTC1, CRY1, CRYAB, CRYBG3, CRYL1, CSF1, CSGALNACT1, CSGALNACT2, CSNK1D, CSRNP1, CSRNP2, CSRP2, CSTB, CTIF, CTNNA1, CTNNB1, CTXN1, CUL4B, CUX1, CXCR4,
CXXC5, CYP1B1, CYTL1, DAP, DAPK3, DBI, DBN1, DBNDD1, DCAF12, DCTN1, DCTN4, DDIT4, DDX3X, DDX47, DDX6, DEGS1, DENND5A, DENR, DERPC, DGKI, DHRS7, DHX33, DIP2B, DIP2C, DIPK1A,
DIPK1C, DISP1, DLG1, DLGAP4, DMWD, DNAJB1, DNAJB4, DNAJC24, DNAL1, DNASE2, DNM1, DOCK6, DOCK7, DPP3, DPYSL2, DPYSL3, DRC2, DRC4, DSG2, DSTN, DTX3L, DUSP19, DUSP22, DVL3, DYNLL1,
DYRK3, ECI2, EDARADD, EDC3, EDDM13, EDEM1, EDF1, EDN1, EDNRB, EEF1A2, EEIG1, EFR3A, EFR3B, EFTUD2, EGFR, EGLN1, EGLN3, EGR1, EGR2, EHD4, EIF4EBP2, EIF4G2, EIF4H, ELAVL1, ELAVL3,
ELF1, ELK3, ELL2, ELN, ELOVL2, EMILIN1, EML6, EMP1, ENAH, ENC1, ENDOD1, ENKD1, ENO1, ENO2, ENOX1, ENTPD1, EPB41, EPB41L1, EPHB3, EPHX1, EPN1, ERBIN, ERC1, ERF, ERN1,
ERRFI1, ETS2, ETV3, ETV6, EVI5, EVL, EZR, F13A1, F2R, FAAP100, FABP4, FABP7, FABP9, FAM114A1, FAM117B, FAM162A, FAM168A, FAM168B, FAM177A1, FAM180A, FAM199X, FAM20C, FAM217B, FAM234A, FAM89B,
FAP, FARP1, FAT1, FAU, FBRS, FBXL16, FBXL18, FBXL20, FCF1, FGF11, FGF12, FGFBP3, FGFR3, FGFRL1, FHIP2B, FHL1, FHL3, FIBIN, FKBP8, FLII, FLNA, FMNL3, FN1, FN3KRP, FNBP1L,
FNDC3A, FNDC3B, FOS, FOSL2, FOXK2, FOXO3, FOXP1, FOXP4, FOXS1, FRMD3, FRMD5, FRMD8, FRMD8P1, FRZB, FSCN1, FST, FSTL3, FTH1, FTO, FUT8, FXYD6, FXYD6P3, FYTTD1, GAB1, GAB2,
GAB4, GABARAP, GABARAPL2, GADD45B, GADD45GIP1, GAL3ST4, GALNT2, GAP43, GAPDH, GAS2L1, GAS6, GAS7, GATAD2A, GCC2, GCLM, GEM, GFAP, GID8, GIT1, GJA1, GJA3, GJB2, GJC1, GLG1, GLTP,
GMIP, GNA11, GNA12, GNAS, GNB1, GNB2, GNG11, GNG5, GNG5B, GOLGA2, GOLGA3, GOLGA5, GOLGB1, GOLM2, GOLPH3L, GORASP1, GOSR1, GPA33, GPAM, GPATCH11, GPC1, GPI, GPR132, GPR153, GPR158,
GPR39, GPRC5C, GPT2, GRAMD4, GRN, GSG1L, GSN, GSTO1, GTF2A1, GTF2E1, GTF2F1, GTF2F2, GTF3C4, GTPBP3, GUCY1A1, GXYLT2, H1-0, H1-10, H1-2, H1-4, H1-5, H2AX, H2AZ2, H3C13, H3C14,
H3C15, H4C1, H4C11, H4C12, H4C13, H4C14, H4C15, H4C16, H4C2, H4C3, H4C4, H4C5, H4C6, H4C8, H4C9, H6PD, HAPSTR1, HARBI1, HAS2, HBP1, HCFC1, HCN2, HDAC5, HDGFL2, HDLBP,
HEATR5A, HECW2, HES1, HES6, HIC1, HIF1A, HIP1, HIVEP1, HIVEP2, HK1, HK2, HMBOX1, HMCN2, HMG20B, HMGA2, HNRNPA0, HNRNPM, HNRNPU, HNRNPUL1, HNRNPUL2, HOOK3, HP1BP3, HRH1, HS3ST1, HSPA4,
HSPA5, HSPBP1, HSPH1, HTATSF1, HTRA1, HYCC1, ICE1, ID1, ID2, ID3, IDS, IER2, IER5L, IFFO2, IFNAR1, IFNAR2, IFT140, IFT22, IFT38, IGF1R, IGFBP3, IGFBP5, IGFBP7, IGSF3, IGSF9B,
IL17D, IL1RAP, IL6, IL7R, ILDR2, ILRUN, ING1, INPPL1, INSYN1, INSYN2A, INTS1, IQCE, IRAK1, IRAK2, IRF2BP2, IRF2BPL, IRGQ, ISLR, IST1, ITGA1, ITGA11, ITGA2, ITGA3, ITGA4, ITGA5,
ITGA6, ITGAV, ITGB1, ITGB3, ITGB5, ITM2B, ITPRIP, JADE3, JAKMIP2, JAM2, JAM3, JARID2, JMJD1C, JMY, JRKL, JUNB, JUND, KANK1, KANK2, KARS1, KATNIP, KCNJ15, KCNMA1, KCNN4, KCTD11,
KCTD15, KCTD20, KCTD3, KDELR1, KDELR2, KDM2A, KDM3A, KDM3B, KDM4B, KDM5B, KDM5C, KDM7A, KDR, KDSR, KHDRBS1, KHSRP, KIAA0040, KIAA0930, KIAA1191, KIAA1549, KIAA1671, KIAA2013, KIF1B, KIF3C, KIFAP3,
KLF10, KLF13, KLF16, KLF17, KLF7, KLHL21, KLHL22, KLHL24, KLHL25, KLHL4, KLHL5, KLHL7, KRAS, LAMA1, LAMB1, LAMB3, LAMC1, LAMTOR5, LANCL1, LARP1, LDHA, LDLRAD4, LEF1, LEFTY2, LEO1,
LGR6, LIF, LIMA1, LIMK1, LIMS1, LIPG, LITAF, LIX1L, LMCD1, LMLN, LMNB1, LMTK1, LOXL1, LOXL3, LPGAT1, LRATD1, LRATD2, LRFN3, LRIG3, LRP10, LRP3, LRP4, LRP5, LRRC15, LRRC4B,
LRRC4C, LRRC59, LRRC75B, LRRN1, LRWD1, LSAMP, LSM7, LTBP2, LTBP3, LYL1, LYPD1, LYSMD3, MAF, MAF1, MAGED1, MAML1, MAML2, MAMLD1, MAN2B1, MAP1B, MAP1LC3B, MAP1LC3B2, MAP1S, MAP3K14, MAP3K2,
MAP3K4, MAP3K5, MAP3K7CL, MAP4, MAP4K4, MAP7D1, MAP9, MAPK6, MAPKAP1, MARCKS, MARCKSL1, MBD3, MCM2, MCRIP1, MCUB, MDFI, MDGA1, MED15, MED21, MEF2C, MEF2D, MEFV, MEGF10, MEGF8, METTL13,
MEX3B, MEX3D, MFAP2, MFAP3L, MFAP4, MFNG, MGAT4A, MGLL, MGP, MICAL2, MICALL2, MIMS1, MIMS2, MLEC, MLLT1, MLLT11, MLXIP, MMACHC, MMD, MMP14, MMP15, MMP16, MMP2, MMP9, MNDA,
MOB3A, MORF4L2, MORN4, MOXD1, MPRIP, MRAP2, MRC2, MRFAP1, MRFAP1L1, MRPL18, MRPL19, MRTFA, MSL2, MSN, MSX1, MT1X, MT2A, MTERF4, MTMR2, MTURN, MVB12B, MXD4, MXI1, MXRA7, MYBL2,
MYD88, MYL12A, MYL12B, MYO10, MYO18B, MYO1B, MYO5B, MYO9B, MYORG, NAA60, NAB2, NACC1, NACC2, NADK2, NARF, NAV1, NAV2, NBEA, NBR1, NCAN, NCDN, NCK2, NCKAP1, NCKAP5, NCKAP5L,
NCOR2, NCS1, NDP, NDST1, NEDD4L, NEDD9, NES, NEURL3, NFASC, NFATC1, NFATC2, NFE2L2, NFIA, NFIB, NFIC, NFIL3, NFIX, NFKBIA, NIBAN2, NIN, NINJ1, NIPBL, NLN, NMB, NMI,
NNMT, NOL7, NOVA2, NOX4, NPAS3, NPC2, NPLOC4, NPS, NPTXR, NR2F6, NR4A1, NREP, NRP1, NRP2, NRXN2, NT5DC2, NTN1, NTRK3, NUAK1, NUB1, NUDC, NUDT19, NUMA1, NUPR1, NXPE3,
NXPH3, OAS1, OAS3, OLFM2, OLIG1, OLIG2, OPRD1, OPTN, ORAI2, OSBPL10, OST4, OTUD5, OXSR1, OXTR, P4HA1, P4HB, PACC1, PACS1, PAG1, PAIP2, PAK2, PALLD, PALM, PALM2AKAP2, PAPOLA,
PARD6A, PARP1, PARP11, PARP14, PARVB, PARVG, PBX3, PCBP1, PCDH19, PCDHB2, PDAP1, PDCD7, PDE4A, PDE4B, PDE4D, PDGFB, PDGFRA, PDHA1, PDIA3, PDIA5, PDK1, PDK2, PDK3, PDLIM5, PDLIM7,
PDPR, PDXK, PDZRN3, PELO, PEPD, PFKFB3, PFKFB4, PFKL, PFN2, PGK1, PGM1, PGM2L1, PGM3, PGPEP1, PGRMC1, PHF6, PHGDH, PHLDB1, PHTF1, PICALM, PIGQ, PIK3R2, PINK1, PIPOX, PITPNA,
PITX1, PKN1, PKNOX2, PKP1, PLAAT1, PLAT, PLAUR, PLCB3, PLCB4, PLCD1, PLCD3, PLCG1, PLEC, PLEKHA4, PLEKHA7, PLEKHB1, PLEKHB2, PLEKHG1, PLEKHH2, PLEKHM2, PLEKHM3, PLEKHO1, PLEKHO2, PLLP, PLOD1,
PLOD2, PLPBP, PLPPR2, PLS3, PLXDC2, PLXNA1, PLXNA4, PLXNB1, PLXND1, PMEPA1, PML, PMP2, PNMA1, PNMA8A, PNPLA8, PNPO, PNRC1, PODXL2, POFUT4, POLD4, POLR2A, POLR2K, POLRMT, POMT2, POSTN,
PPARD, PPFIA4, PPFIBP1, PPP1R14B, PPP1R14C, PPP1R3B, PPP1R3C, PPP1R3G, PPP1R9B, PPP2CA, PPP2R3A, PPP3R1, PPP4C, PPP4R2, PPP4R3A, PPP6R1, PRAG1, PRDX1, PRKACA, PRKACB, PRKCA, PROX1, PROX2, PRPF40B, PRR11,
PRRC1, PRRC2B, PRRX1, PRUNE2, PSAT1, PSD3, PSMB2, PSMD11, PTBP1, PTGES3, PTGIS, PTMA, PTN, PTP4A1, PTPN11, PTPN12, PTPN14, PTPN21, PTPRB, PTPRF, PTPRJ, PTPRR, PTPRZ1, PTTG1IP, PURB,
PXDC1, PXDN, PXK, PXN, PYCR1, PYHIN1, QKI, RAB10, RAB11B, RAB14, RAB1A, RAB22A, RAB27B, RAB2A, RAB31, RAB3D, RAB3IP, RAB5A, RAB5B, RAB6A, RAB6C, RAB6D, RAB7A, RABAC1, RABGEF1,
RAC1, RAD18, RADX, RAI14, RALB, RALBP1, RANBP2, RANBP3L, RANBP9, RAP1GAP, RAP1GAP2, RAP2B, RAPH1, RARA, RASAL2, RASL10B, RASL11B, RASSF2, RAVER1, RB1CC1, RBBP9, RBM38, RBM42, RBMS1, RBMS2,
RC3H2, RCAN1, RCC2, REEP2, REEP3, RELA, RELB, RERG, REST, RFLNB, RFTN2, RFX5, RFX7, RFXANK, RGMA, RGMB, RGS16, RGS2, RGS3, RGS8, RHBDD2, RHCE, RHCG, RHD, RHOA,
RHOB, RHOBTB1, RIMOC1, RIPK1, RIT1, RLF, RNF10, RNF11, RNF128, RNF168, RNF187, RNF19A, RNF19B, RNF213, RNF41, RNF44, RNF8, RNMT, RO60, ROCK2, RORA, RPL15, RPL8, RRAGA, RRBP1,
RRP1B, RSBN1, RSF1, RTF1, RTKN2, RTL6, RTL8A, RTL8B, RTL8C, RTN3, RTN4, RUBCNL, RUNX1, RUNX1T1, S100A11, S100A16, S100A6, S1PR2, SALL1, SALL2, SAMD1, SAMD14, SAMD4B, SAMD9L, SAMTOR,
SAP30L, SAR1B, SARM1, SASH1, SAT1, SBF1, SBK1, SBNO1, SCAF11, SCAND1, SCARB2, SCRG1, SDC3, SDK2, SEC16A, SEC23IP, SEC24A, SEC24D, SEC31A, SEC62, SECISBP2L, SEL1L3, SELENON, SEMA5B, SEPHS2,
SERINC5, SERP1, SERPINA3, SERPINB8, SERPINE1, SERPINE2, SERTAD1, SESN3, SETD1B, SEZ6, SF3A1, SF3B2, SFRP4, SFXN3, SGCA, SGCB, SGPL1, SH2B3, SH3BGRL3, SH3BP4, SH3BP5, SH3GL1, SH3GLB1, SH3KBP1, SH3PXD2A,
SH3RF3, SHARPIN, SHROOM4, SIPA1L2, SIPA1L3, SKAP2, SKI, SKIL, SLAIN2, SLC15A1, SLC15A2, SLC1A3, SLC20A1, SLC22A17, SLC24A3, SLC25A23, SLC25A30, SLC25A37, SLC25A45, SLC26A2, SLC27A4, SLC29A1, SLC2A1, SLC2A14, SLC2A3,
SLC2A8, SLC35A4, SLC35E1, SLC35F2, SLC46A1, SLC47A1, SLC47A2, SLC4A2, SLC4A8, SLC66A3, SLC6A6, SLC7A5, SLC9A1, SLCO3A1, SLITRK6, SMAD1, SMAD5, SMAD6, SMAD7, SMARCA4, SMARCAL1, SMARCC1, SMG6, SMG7, SMIM13,
SMIM14, SMIM3, SMIM30, SMIM32, SMNDC1, SMOC1, SNAP23, SNAP29, SNCAIP, SNED1, SNRNP200, SNRPD3, SNX1, SNX27, SNX3, SOCS6, SORBS1, SORL1, SORT1, SOS2, SOWAHC, SOX4, SOX5, SOX6, SOX8,
SOX9, SPACA9, SPAG9, SPARCL1, SPATS2L, SPCS3, SPECC1, SPG21, SPHK1, SPICE1, SPIN1, SPOCK1, SPP1, SPRED2, SPRING1, SPRY1, SPTAN1, SRI, SRM, SRP14, SRPX, SRPX2, SRSF8, SS18, SSC5D,
SSH1, SSH2, SSR1, ST3GAL2, ST3GAL4, ST6GAL2, STAB1, STAMBP, STARD13, STAT2, STAU1, STC2, STEAP3, STEAP4, STK17B, STK24, STK32A, STK38L, STMP1, STOML1, STOX2, STRA6, STX17, STX4, STX6,
SULF2, SUPT5H, SUSD4, SVEP1, SWAP70, SYNC, SYNE1, SYNJ2BP, SYT11, SZRD1, TAB2, TACC3, TADA3, TAF7, TAF9B, TAGLN2, TALDO1, TANC1, TANC2, TARS1, TASP1, TBC1D16, TBC1D5, TBC1D8B, TCAF2,
TCAF2C, TCEAL8, TCEAL9, TCF12, TCF3, TCF4, TCP11L2, TEAD1, TENM3, TENM4, TERF2IP, TET1, TET3, TEX9, TFAP2A, TFCP2L1, TFDP2, TFG, TFPI2, TGFA, TGFB1, TGFB2, TGFBI, TGIF1, TGM2,
THBS1, TIMP1, TIMP4, TIPE1, TLE3, TLE4, TLN1, TLN2, TLR5, TM4SF1, TMCC1, TMED10, TMED8, TMED9, TMEM160, TMEM164, TMEM167A, TMEM170A, TMEM170B, TMEM178B, TMEM231, TMEM233, TMEM263, TMEM268, TMEM45A,
TMEM50A, TMEM65, TMEM92, TMF1, TNC, TNFAIP3, TNFAIP6, TNFRSF11B, TNFRSF12A, TNIP1, TNK2, TNR, TNS1, TNS3, TOB2, TOP1, TOP2B, TOR3A, TP53INP2, TPGS1, TPM1, TRAF1, TRAF3, TRAFD1, TRAM2,
TRANK1, TREH, TRIB1, TRIB2, TRIM2, TRIM28, TRIM38, TRIM44, TRIM47, TRIM62, TRIO, TRIP11, TRPC7, TRUB2, TSC22D1, TSHZ3, TSPAN12, TSPAN6, TSPYL4, TTC3, TTLL12, TTYH3, TUBB3, TUBB4B, TULP4,
TXLNA, TXLNB, TXN2, TXNDC15, UBA1, UBA7, UBAP1, UBB, UBC, UBE2A, UBE2Q2, UBE2R2, UBE4B, UBL3, UBL7, UBLCP1, UBP1, UBQLN1, UBQLN2, UBR4, UBTD1, UBTD2, UBTF, UBXN2A, UBXN4,
UBXN7, UGDH, UGP2, ULK1, UPF1, USB1, USP11, USP22, USP35, USP46, USP7, USP9X, VAMP3, VAPB, VASH1, VASP, VCAN, VCP, VCPIP1, VDAC1, VDR, VEGFA, VEGFB, VGLL2, VGLL4,
VHL, VMP1, VPS13C, VPS39, VWA1, WASF2, WBP1L, WBP2, WDR1, WDR47, WDR82, WEE1, WIPF1, WIZ, WNK1, WNK2, WSB1, WWTR1, XAF1, XIAP, XPNPEP3, XRCC1, XYLT1, YAP1, YIF1A,
YLPM1, YPEL2, YPEL5, YTHDF2, YWHAB, YWHAG, YWHAQ, YY1, ZBTB20, ZBTB33, ZBTB34, ZBTB44, ZC3H12A, ZC3H13, ZC3H4, ZC3H6, ZC3H7A, ZC3H7B, ZC3HAV1L, ZCCHC24, ZDHHC1, ZDHHC20, ZDHHC22, ZDHHC23, ZDHHC9,
ZEB1, ZER1, ZFAND3, ZFP36L1, ZHX2, ZKSCAN1, ZKSCAN3, ZKSCAN4, ZKSCAN8, ZMIZ1, ZMYM2, ZMYND11, ZNF117, ZNF184, ZNF260, ZNF275, ZNF316, ZNF358, ZNF362, ZNF365, ZNF395, ZNF428, ZNF436, ZNF48, ZNF490,
ZNF521, ZNF579, ZNF592, ZNF595, ZNF664, ZNF708, ZNF716, ZNF718, ZNF726, ZNF728, ZNF732, ZNF770, ZNF771, ZNF786, ZNF821, ZNF853, ZNF880, ZNF90, ZNHIT1, ZSCAN5A, ZSCAN5B, ZSCAN5C, ZSCAN5DP, ZSWIM4

Study: PMC8972291
